microRNA set: organophosphate metabolic process (GO:0019637)
Species: Mus musculus
Database: miEAA, GO Annotations indirect mature

microRNAs (1):
mmu-miR-703
